POU2F3
Homo sapiens, Harmonizome dataset JASPAR Predicted Human Transcription Factor Targets 2025

POU class 2 homeobox 3. This gene encodes a member of the POU domain family of transcription factors. POU domain transcription factors bind to a specific octamer DNA motif and regulate cell type-specific differentiation pathways. The encoded protein is primarily expressed in the epidermis, and plays a critical role in keratinocyte proliferation and differentiation. The encoded protein is also a candidate tumor suppressor protein, and aberrant promoter methylation of this gene may play a role in cervical cancer. Alternatively spliced transcript variants encoding multiple isoforms have been observed for this gene. [provided by RefSeq, Sep 2011] (NCBI Entrez Gene Database, 25833)

Link: https://ncbi.nlm.nih.gov/gene/25833
Set type: transcription factor
Association: target gene-transcription factor associations predicted using known transcription factor binding site motifs
Measurement: association by computational motif search

Genes (2500):
ZNF430, CNKSR2, H4C15, H3C7, CTSC, NT5C1B-RDH14, H2BC4, AKR1C1, OR4C6, MYRFL, OR4F17, CST8, DNTT, SLC15A5, RGS1, SUCNR1, ZNF532, CHGA, FTO, OR4M2B, PPP4R4, OR11H4, OR2AK2, DTNA, AGR2,
MAGEA8, MACIR, IBSP, IL15, CD163L1, BTN3A3, KRTAP20-2, OTOL1, KIAA0408, NSRP1, CSRNP3, IDS, DLC1, GLYAT, TSHB, ARID1B, NXPE2, LIPH, PCDHA2, GYPE, SPECC1L, MAP2K5-DT, OR5T2, CDH19, ASB4,
BMP2, TRIM49, PRPSAP2, CSF2RA, CDC16, OR5M11, ADAMDEC1, SLC38A1, FAM47C, DYNLT5, ERBIN, PCDHA6, LINC02762, GOLGA1, OR10G8, CFH, CRISP1, CARD6, TFEC, PSMA7, OR2L2, FOXR2, BUB1B-PAK6, GJA9, HIVEP2,
FXR1, ITGA10, OR8G1, ZBBX, MPZ, OR5D14, COL3A1, ASDURF, IGSF6, USP14, PRR20E, PRDX5, KRTAP22-2, FBN2, TMEM52B, OR4C3, ADGRL4, FAM47B, OR12D2, EVI5, SFRP4, PCDHB1, CHRNA9, MSR1, OR2T5,
UBAP1L, DGKB, CCDC54, OLR1, GTF2H2C, KRT222, KCNE2, SPINT4, P2RY10, EYS, KCNMB3, OR13A1, PLPPR2, EYA1, OR11H12, OR4C15, TAAR8, NUDT15, KPNA2, FAM110B, CREB5, PALD1, CP, SERTM2, ANKRD37,
CFAP299, OR8U1, ADH7, NCAM1, RBMS3, SLAMF7, TCEAL6, CCR2, LRRC69, OR10J1, SLC4A4, OR6C2, IRF2-DT, OR5H6, DUT, SMC4, IFNW1, ICOS, EFCAB13, OR2L8, TSR2, OR5K4, HEPACAM2, TSPAN19, LRRIQ1,
FCRLB, NLGN4Y, C1D, DYNAP, OR5L1, P2RY13, COPS5, CD163, DPF2, CMKLR1, FSTL5, COL19A1, OR2C3, KCNK2, ANKUB1, KRTAP4-9, OR51F2, OR8S1, CD200R1, KCNRG, OR2L3, TMLHE, OR6P1, DCAF8L2, PHC1,
FAM13B, TOMM22, PRRC2A, ADNP2, EGLN2, RBM44, YY2, IL1B, ZNG1E, LYRM7, RANBP3L, AICDA, P2RY14, P2RY8, HJV, HIPK1, OR14A16, BCL11B, TRHDE, XIRP2, FOXR1, SPACA3, OR4C11, TRMT9B, KRTAP13-4,
CDH13, ADGRL2, INSL4, AFF1, WASHC4, FERRY3, RGS21, HTN1, CYP7A1, PPT1, OR4P4, CLRN3, SERPINE3, LDHB, APELA, MAT2B, DNAJC15, DEFB112, TAS2R30, SERPINB13, KLRF2, UBQLNL, DPPA3, JAM3, SPOCK1,
ZIM3, OR52B4, LILRB1, OR52J3, OR5H1, PPP1R9A, PI4KB, OR5H15, INPP4A, MYL1, IL33, RAB33B, HBB, SPDL1, EPYC, GOPC, OR4Q3, TLR7, PRL, CYP4Z1, SUMF2, SPMIP11, OR5D13, DDR1, IGFN1,
OR5AL1, ADAM20, RTN4IP1, LDB2, CYP3A7-CYP3A51P, SH3BGRL, HMGN5, OR11H1, CDC73, SLITRK6, MYOT, POM121L12, FAM216B, OR5L2, DNM3, COA6, TRPS1, KCNU1, AP4S1, UMPS, OR4M1, MRPL10, LRRC46, IL2RA, TBCEL,
LINC02854, TNFSF13B, AREG, OR56B2, OR1L6, POU1F1, SNTN, MAGEA9, EXOC1, UGT2A2, ARHGAP11A-SCG5, DMTF1, SGCB, LRIT3, PHF11, GLIS3, HLA-DPA1, MUC15, TAAR1, SERPINI2, PTTG2, GTPBP8, CTNNB1, STC1, FASLG,
NSF, PSMC2, FGL1, PRDM9, TNIP3, OR4K14, NTMT2, SLC9B2, BCKDHB, TRIM49D2, HTATIP2, TTC5, MAPK4, STX19, ARMCX5-GPRASP2, OR5D18, DDX18, STK35, EPG5, ZNF391, SPDYA, ABCA10, OR10A7, OR6C75, GPR22,
OR6C70, KERA, NYAP2, OR4A5, CBLN2, PCDHA1, LPA, ANXA10, CEP97, PPDPFL, FGF7, OR14C36, OR51A4, TAS2R39, PDHX, LOC100996750, RNF7, GJE1, AOC3, CHEK1, PCDHGB2, TRIM49B, TRIM49C, OR1Q1, PCDHA5,
TRMT112, PROX2, CDK16, PMS2, LRRD1, SMIM19, AZGP1, EHF, ABCA9, MRNIP, DMD, NSMCE2, WFDC8, SLC39A8, GPR15, OSTN, POLR3G, OR51V1, LARP4, NMUR2, XKR3, TRIM42, KRT26, WASH8P, TBC1D22A,
NUP133, PIN4, CASP5, H2AC4, DNASE1L3, EVI2B, CELA1, ADA2, GLYATL1B, FLYWCH1, VTA1, POLR1B, BEST3, ATAD5, GABPA, NEDD4L, DAB2, TRIM64B, HTN3, CAMK2B, LGALS9C, DYTN, OR5B12, NME9, TAS2R5,
COBLL1, PCDHB5, TBC1D8B, CDX4, RNLS, STS, REG3G, TFAP2D, OR4C45, APLP2, CBR1, PCDHGA6, CLEC4G, DDI2, RPLP1, PPP1R42, OR5AC2, SMIM18, TEX101, KCNJ1, CNTNAP2, MICAL1, COX7B2, NELL2, EVA1A,
SERTAD4, PRH2, MAP9, ADAM18, ATP5PO, COMMD10, RPN2, AADAC, BPI, MEP1A, NEUROD6, TAS2R8, CCL8, SMIM23, FSBP, EIF2S3B, BMX, KLRC2, SRFBP1, PRCP, DGUOK, OR1J1, CD1B, COX7A2L, VRK2,
OMD, GRAMD2B, SLC38A3, FAM184A, SEMA3A, CCP110, OR4K5, UBE2NL, HAPLN1, CPAMD8, TRIM26, TRIM77, PTRH2, UGT3A1, THSD1, TRIQK, COLEC10, CFAP74, OR7A17, MS4A4E, STARD3NL, OCM2, DCPS, KRT28, VWA2,
BHLHE41, NPIPA5, TRPC6, ABCA6, PECR, SSR3, SOD3, GMNN, IL2, GTF3C4, PCDHA3, GCM1, NPVF, KCNF1, OR14J1, DUS4L, PYDC1, S100PBP, MKRN2OS, TAS2R16, SERINC2, COPS2, TGFBR2, OR10G4, AFTPH,
MROH9, ZNF699, MRGPRX4, C1QTNF7, LRRC66, ARHGAP11B, SLC39A10, ANTXR2, KRTAP20-1, PCDHB12, TIMD4, DOC2A, KRTAP19-3, QRSL1, TAF13, PRKAB1, PLEKHS1, SLC19A3, ALDH1L2, OR2G6, PDE6H, SPINK1, TXNIP, ARSK, SKIC3,
DBF4B, TTR, TCEAL2, HSFX3, GPM6A, OR10A6, OR14K1, GNAO1, MRPS35, ANKS4B, MRPL33, PLA2G4A, PWWP3B, DEFB127, LDHD, NREP, CAVIN4, OR4C12, TMPRSS4, SS18L2, LRRC17, FOXN2, CUBN, WTAP, MSANTD3,
FPGT-TNNI3K, ASAH2, FREM1, NXPE4, PCDHA11, GPD1L, MTERF1, PRR12, CENPW, STK31, PPIAL4E, DNASE2B, CYYR1, WDR36, OR4K17, OBI1, SPTA1, PF4V1, MTX2, OR2M3, SLC39A13-AS1, EEF1A1, LDLR, EEPD1, CHD3,
VAPB, FMO4, OR10Z1, PSMG4, VNN2, KLRF1, PLEKHG1, PIF1, SUCLA2, IGIP, DEFB107B, PDPK1, LMO3, PCDHB8, LINC02268, SLC18A1, TRAT1, CALHM5, SLCO1B1, ASIC5, PPM1D, PSEN2, ALDH8A1, CPA2, TSLP,
OR2T35, ETDC, ZNF484, CSTA, OR5AK2, TMEM212, SMARCAL1, EIF3F, DRC8, HNRNPA1L3, CRISP3, GPR82, LMOD3, MAGED1, CMKLR2, SAP30, MAP2K4, EXT2, SCML4, ZNF691, CD83, OR5AR1, OR13C8, REPIN1, RAD50,
IMPG2, PARD3, CCDC191, PMEL, PPP2R2B, OR13G1, PMP2, MYPN, SUMO4, MAGED2, OR5B17, ENAM, HIGD2B, CYP1B1, AQP4, WWTR1, ZYG11A, OR4C16, SERPINB12, F9, OR1L8, GOSR2, MRPS30, CCDC81, SRI,
FCSK, DSG4, OR51A2, OR2A5, RPTN, DSCAM, CUZD1, RRH, DTHD1, SAMSN1, PCDHGB6, TLR2, NPEPL1, CRIPT, SNRK, GCG, PCDHGA9, OR10AG1, DCN, SLC14A2, ESR2, OR8B8, TRIM43B, CDH12, ITGA6,
PMPCB, ANAPC5, EMB, B3GNT6, GSTO1, SPRY1, NAA35, OR2T12, OR2B6, TCTN2, MALRD1, ARL13A, OR6C74, UBQLN2, PCDHB4, KIT, PPARGC1B, CYSLTR1, FAABTP, H2AC11, LRCH4, LEPROT, SCAF1, SERPINB6, SPMIP8,
AIMP2, MED12, BPIFB4, HSF2, TRPC1, MLF1, USP45, TESPA1, SPRR2D, WASHC5, WDPCP, AMY2B, FYRD1, H2AC6, RPL23, CPSF6, KNL1, TMPRSS11E, CRYM, SLITRK3, GNAI3, GFI1B, TAS2R10, DNAAF4, MAPT,
FAM135A, RNF43, ZNF225, KCNJ6, DIRAS3, RXRG, MRS2, TSPO2, CMTM8, SPDYE5, SPDYE21, SPRR2F, LNC-LBCS, ARHGEF26, SMAD1, KLHL10, NDE1, MARF1, OR51B6, ARMCX5, ZNF317, LRRC3, ZEB2, NMBR, FCRL3,
KRT12, INTS6L, ADAMTS6, WWC2, PCDHGA10, OR13F1, POSTN, FRMPD4, FAAH2, ATP12A, ARHGAP42, ZBED8, MYH14, C8A, PMCH, TFAP2B, MNAT1, GPRC5D, METTL9, CD28, DTWD1, FAM227B, OR8H3, PRR23D2, IFNA8,
SGTB, NUP35, SPRR2B, KRT7, POF1B, OAS1, TLR4, PRNP, CYSLTR2, CDH18, CACFD1, LRRC4C, SCN8A, ZKSCAN2, PLEKHM2, SLC38A11, OR8G3, ZNF483, TMCC2, CASP1, SLCO1B3-SLCO1B7, PTH2R, ZNF701, COX7B, ZNF445,
TCEAL1, ACKR4, DLX1, KNG1, SERPINF1, CUL4B, IARS1, KIF20B, CMC4, S1PR1, PCTP, PIGT, CATSPERB, VN1R4, ETAA1, NSG2, MRLN, PCDHGB3, CD1E, GEN1, OR14L1, MPZL3, ZNF608, GDF10, OR6N1,
KLHDC8A, MXD1, ATF6, EPCIP, STOML3, UBN1, PRODH, CLEC1B, UBE3C, AKT1, TBX15, MYH8, RNF146, TAS2R19, ZFP42, NECAP1, LGALS3, SPEF1, NUBP2, BASP1, LYG1, DAOA, UBN2, SLC37A3, MCF2,
VCF2, DNAH5, ZNF613, HMGXB4, VN1R2, MGST3, TLR3, FAM25G, SAYSD1, PRR27, ZFHX3, NCAPG, THEMIS, CR1, PCDHGA1, H2AL3, LMO7, SLC16A1, GLMN, FBXL5, ZBED11, MED7, PREX2, CSTL1, RNF212B,
ZMPSTE24, SMARCA5, SLC23A1, KCTD4, CROCC, EXD2, BTN1A1, OR5T1, CSRP1, CLCN3, WFDC9, MEOX1, KCNV2, CLRN1, OR8H1, TTC8, METTL5, CD1C, GABRR3, FGF12, SLFN12, CPB1, ZBTB42, UNC93B1, SYMPK,
OLAH, SLC40A1, CYP4A22, TINAG, UBASH3A, NEO1, LIPI, UROC1, HSD3B1, USP26, DYNLT3, DCSTAMP, OR52E8, RBM33-DT, ADGRF4, MSRB2, EPS8, ALPK2, GLRA3, TRPA1, RGPD4, ABT1, PDE4B, SYS1, FCAR,
KCTD18, SATL1, ZNF711, CD69, VSIG1, IFIT3, ODAM, TRPM8, SLC10A5, TAS2R13, CCDC66, RD3L, C1QTNF9, SPATA45, RHAG, IL36RN, RAB3C, SULT1E1, ABCA8, OR6C6, GABRR2, TMSB15C, PRPF19, PTPRB, NECTIN3,
RERGL, FGF13, SLC27A2, NPIPB12, XNDC1N, MPP4, ABCG1, PXK, ARHGEF33, CFAP126, CD101, JAKMIP2, ZRANB1, SUDS3, OTUD6A, EHD3, CAPN14, DCAF11, RABGAP1L, ZBTB33, UQCRC2, LGSN, CRISP2, TMIGD3, ZBTB8A,
RIDA, NSG1, DACT1, ZNF143, OR1G1, NKAP, ZNF85, OR5W2, SLC47A1, SCAND1, DHRS4L2, CARMIL3, ANKRD40, UBXN4, MON1B, KRTAP4-12, NCOA7, GPR141, ALG6, TMPRSS11D, CLEC12A, SMAD5, UTP23, PLA2G2D, RIC1,
PKD2L2, ZNF462, TMEM236, ZNF621, OR2A42, FETUB, DEFB130B, GBP7, SLC7A13, SMG9, SLC16A4, MTURN, CNTN5, OTX2, PHOX2B, LRIF1, HADHB, PRMT1, NOAZFP, CCM2, FFAR4, LGALS16, PEX14, FAM156B, ACSM3,
MFSD11, KCNS3, STRIT1, TRIM68, PAFAH1B1, PDE3A, MANEA, SPRR4, ZFP64, MAP4K2, AGPAT4, CRYGS, CRYGC, KPLCE, OR5D3, SOSTDC1, ODF4, PCDHGA11, NOMO1, SEPTIN2, HLA-B, IFNA1, TDO2, STAP1, TXNRD1,
TMEM202, CNTN6, SLCO2B1, REP15, TBCE, SERPINA3, PLAC8L1, SPIC, OR5J2, IGSF23, PAPOLA, TGFBR3, NVL, GRID2, TXK, TCEAL7, PRPF38A, SERPINB4, EIF4A2, PCDHA7, OR7A5, OR7C1, OR6C1, PAMR1, RETREG2,
OR5A2, TFB2M, KRTAP4-6, PRRG4, TAAR9, CCDC85A, GTF2H4, IYD, CD40LG, AIG1, AGTR2, HSFY2, NPY4R2, ATL1, METTL21C, ERCC6, STAT1, ANKEF1, SERF1A, SERF1B, ZCRB1, COX7A2, LIN7B, COL28A1, CLDN12,
AWAT1, DEFB108B, TRIM51G, ZDHHC2, CCL27, TSPAN13, RUFY1, ANKRD55, TSNAX-DT, ZNF221, SPATA31A6, ZC3H12D, TRDN, SEH1L, TSSK2, STAMBPL1, PLCXD2, SECISBP2, PRPS1L1, KIFAP3, ZNF486, RFESD, FGG, LRRC52, MAGED4,
TP63, RXFP2, NLRP10, BDKRB2, ANK2, SLC45A2, ANKRD6, HLA-DMB, ARMCX3, FIP1L1, FABP12, NDNF, OR4K13, MCM5, VCPKMT, OR5M9, SPAG1, OR11H7, COPG1, CNGA2, MYRIP, ZNF678, EIF3M, MIA3, HECA,
PPIAL4D, PPIAL4G, PPIAL4H, ASCL4, OARD1, ZNF333, ADGRE3, UGT2B15, HEPN1, SMARCA2, ZBTB3, SPMIP7, OR4N4, OR4N4C, OR1C1, ZNF397, EQTN, HBS1L, BMERB1, RBM11, PCNP, BPIFA2, HIKESHI, KRCC1, AGXT,
MBD3L5, FRG2C, TANK, C1QBP, ZNF275, ST18, NRXN1, TCP11L2, MARCKS, HTR3B, SLC25A38, SYTL5, LRRC9, RNF138, IL12RB2, PROX1, ATG13, OLIG1, KRTAP22-1, CALCRL, POLR1E, PLPPR3, KRTAP21-2, RHOT1, HMGCR,
PDE8B, LRRK2, COL4A6, TRIM55, FAM177A1, AGL, LPIN3, GGA1, SULT1B1, DUSP19, WDR3, COG6, ADGRB2, MMD2, C4BPA, OR8G5, ZSCAN23, AVIL, CRHBP, SPZ1, SCN2A, ARHGEF7, MOGAT2, KRTDAP, ZXDB,
RPL21, VWDE, TRMU, DEFB109B, DDX50, ETS1, BRINP3, SP2, NHLH2, RSPH14, USP53, MORF4L2, BMPR2, RGS9BP, FUT9, DHX38, RNASEL, HLA-DQB2, PPFIA4, BBS4, CSNK2A2IP, CNTNAP4, LGALS13, TECTA, CARD18,
MARCO, NRG1, VWA3B, PIK3CG, TPD52, MAGEH1, SEL1L, SMCO1, OR5I1, OR4B1, OR51M1, SCG2, CFHR4, FHIP2A, OR9H1, GPR87, NFATC4, AQP9, RPS3, SMR3B, IFNA16, MARCHF2, DEFB114, CXCL11, B3GALT2,
OR4E2, SERPINB8, FAM43A, CEACAM18, MAPK7, TMPRSS11A, SHOC2, OSTC, CASD1, IL13RA2, CNGB3, PPARGC1A, DPH2, IRAK1BP1, PNLIP, FATE1, KLHDC1, LECT2, IL1RAPL1, LUZP2, ZNF426, TGM3, PPP1R1C, CYGB, CPA4,
MSH4, PDE6G, CD226, ARGFX, HOXC11, CITED2, AASDH, NOMO3, GRIK5, OR5K3, FGF16, SEMA6D, GBP2, TFCP2L1, RGS20, OR5K2, GABRA2, HTR1E, CCDC60, SEMG1, ANKRD34C, LYPLAL1, RFPL4A, SPATA31C1, ZFP69,
SPATA31A7, DHRS9, PFKFB2, GMPS, SELENOP, ZNF136, KRTAP19-7, SMG8, SUGCT, DGKQ, IDUA, JAK2, KRT24, LY9, KRTAP20-4, GKN2, OR2A14, PBLD, KLRC4-KLRK1, IL5RA, ZFP1, SLC38A6, TRMT5, CCDC196, ANKRD30B,
RXFP1, SMIM10, OR10C1, CHST7, MMRN1, COL4A5, H1-4, NEU3, DEFB132, NUP205, CD300LG, CENPO, PTRHD1, OR6N2, KRTAP19-1, USP30, PTPRF, ATP13A3, UGT2B10, TUSC3, ADIPOQ, GUCY2D, CCNA1, GCNT3, TCP11X1,
CPA5, JCHAIN, SPRR3, STRADB, GPRIN3, ZNF502, AOC2, BPNT1, GNG11, A2M, ANGPTL5, IHO1, PBOV1, TRAPPC3L, OR4D10, LILRA1, BTN3A2, TEX50, RAB18, WDR76, MFAP1, NFAT5, RPA3, DDX3Y, CLCA1,
PTPRU, LAMB4, SCARB2, LACTB, ALG10B, ZNF326, ANKRD1, BMP10, ZC2HC1B, CFAP206, CRB1, TAS2R40, ZNF543, SEC24D, ARRDC3, CCDC70, SPATA19, ERICH2, LRRC53, ZNF561, SMIM17, SOX4, ATP7A, CFHR3, SOCS2,
KRTAP5-11, AMOTL1, SOX17, SLC5A7, SSTR1, POLR2M, ABCB5, SOCS4, KRT20, SPRY3, OR52E5, SLC25A46, ZSCAN16, OR1R1, SULF1, CLVS2, PRAMEF2, CRYAB, CCT6A, PSPH, ASB17, TMEM117, OR9Q2, ADAM7, GNAT3,
SWT1, PLN, ERMN, RFPL4AL1, BPY2C, RPS27A, MRPS22, SETSIP, INSL5, AKAP17A, LYZL1, LRRFIP2, NAGK, C5AR1, POLM, DENND4C, OR4K15, REL, TNPO1, TMEM101, ARHGEF38, LGR4, SCNN1D, MYADML2, RNF40,
NOTO, JADE2, GNPDA2, H2BC21, H2AC20, LNX1, WNT16, ZFAND6, NDST4, ASIC2, RBPJL, ABTB2, SPIN2A, ODAPH, MOSMO, CADM1, ZNF705A, HADH, PRR32, CHMP7, ANXA13, HELT, ATP2B4, MT1X, SDCBP,
MORC1, IL19, BCL2A1, UBR3, GPA33, IGSF5, OR51L1, SMNDC1, SEMA3F, RBL1, H2BC3, POU6F2, LPXN, PPP1R10, S100G, POU6F1, ZBTB1, BPIFB2, OR6A2, PEX39, FUT8, SGCG, CTSV, ZNF844, RBMX2,
AKAP14, ATAT1, G6PC2, RHOXF1, BEND3, CEP41, DOK4, MOB4, NOBOX, PURA, MTMR2, RNF19A, SPARCL1, YJU2B, CATSPERG, SNX4, MT1F, FAM81B, FGFBP2, RUBCN, PDE4D, A2ML1, CECR2, SLC10A4, GRM3,
SLC7A2, SERPINA9, GUCY1A1, SPSB4, SPACA1, SMIM20, RBM7, OR4Q2, OR4D2, CYP1A2, GARIN4, PCDHGA5, PRSS37, UPK1B, SSU72L3, SSU72L6, SSU72L5, MRPL47, NDUFB5, ANGPTL7, HDGF, GANC, AKR1C2, EIF3K, MAP4K1,
TMPRSS2, VIPR1, TLCD4, ZNF92, ABHD12B, PPP1R9B, FAM86B2, CAPNS2, LCE7A, OR2I1, ZNF454, MEF2A, SKAP2, FANCD2, IL31, SRPRB, RNASE12, EFR3A, IL4, VWC2L, ZNF155, PLXDC2, HEATR5A, RSL24D1, TSPAN7,
POU2AF2, CAPRIN2, ALKBH3, SECISBP2L, TSPAN32, ERBB2, CARD16, ZNF729, ASCL3, PRELID3A, RPL14, CRBN, PLCL2, ZNF138, PPP1R3C, RCOR3, TMEM178A, ITGA9, NUDT6, MDFIC2, CCDC125, CCDC185, PCDHGB7, LGALS9, APOBEC1,
MITD1, MRPL30, GLRB, BICRAL, FAM110A, LNCOG, SPDYE14, PIK3IP1, MTERF3, PKNOX2, RAD51AP1, ADAT2, TSLIG3A, ARID2, VSTM2A, OR2L13, PLEKHO1, EPC1, OR2T2, DDX11, SDR42E2, STX8, CFAP52, DNAJC5B, ZNF614,
ZNF536, ABCG2, MMP26, GLT6D1, FRK, COL5A2, PDE11A, ZNF22, OPN5, ZNF594, BRMS1L, TNRC6C, WFDC10A, FRMD7, ATG4D, TMOD4, RBL2, HMGB3, IRF2, PTN, KRTAP6-2, CACTIN, MITF, CABLES1, RBM33,
MYF5, ATF7IP, PCDHA12, PCDHA13, TRIM59, KIF2B, RAPGEFL1, SFTPA2, TMED10, TMOD1, OR8I2, GADD45G, CDKAL1, HSD17B6, KIAA0232, SLC34A2, AGXT2, SPRR2E, PPM1E, TDP1, NUBPL, SFI1, DDX59-AS1, PCDHA8, MAS1L,
OR5AP2, ATP6V1G3, TAAR6, MAP4K4, SPRR2A, CDC42SE2, ZNF235, RARS1, KLHL38, NUTM2G, TTLL1, KLHL20, CCDC182, OR2G3, GPR174, IFI16, DNAJC25, DNAJC25-GNG10, ADD3, DEFB106A, PCDHA4, BSPRY, LETM2, NOX1, PRPF18,
NT5C3B, ZNF728, MMP12, ABI3BP, OR5D16, GMNC, MYO16, OR6C76, TMC3, RAB27B, FZD6, SNX31, GPRC6A, ITM2B, SLC7A3, PCDHB16, TGM5, COQ3, JCAD, OR1D5, TEX12, MUC20, OR5M1, SPATA31F3, SNURF,
ASXL1, CXCL6, TEX26, LAMP5, TRIM6-TRIM34, THAP9, NEK1, MALT1, KRTAP27-1, SEMA6A, SPAG11A, XCL1, RAB14, ZNF66, CRYBG1, SCYGR6, ST6GALNAC5, ADGRF5, KCTD16, SPAG16, YIPF5, PATE2, MTR, EIF2S3, INTS7,
DTL, TYRP1, NANOG, NUDT12, PSORS1C1, DEUP1, ZDHHC18, BIRC3, CFC1, RAB19, NSUN4, CCDC18, LEUTX, HPX, CTNNA1, ALG13, NDUFV2, SIGLECL1, INSIG2, FAM229B, CD164, LHX8, DEFB105A, RGS2, IFITM2,
ZKSCAN3, POC5, PSD4, FRY, TARS1, NPIPB6, CPE, NBDY, LYG2, SRPX2, PCSK9, DDI1, TASOR2, MAST2, GDPD4, DDHD2, TAFA1, FIGN, KICS2, SLC22A9, CAPN8, TLR1, TLR6, UAP1, CHAC2,
NIFK, SGPP2, ANO7, LRRCC1, UGT1A10, MSANTD3-TMEFF1, KRTAP1-4, SCYGR4, ATP13A5, KCNH7, NOB1, PRKCI, ELAC1, GPT2, STAT4, LMNTD1, ZSCAN2, PLEKHH1, OR4S1, GTF2H1, KRTAP6-1, KRTAP1-5, PSMC1, NDRG1, ITPRID1,
FBXL7, GPAM, TMEM260, SLC4A1, GPR12, MXRA8, RASGRF2, CXCR2, CD200R1L, TOPBP1, SMAD3, CALHM3, RTL9, HFE, NR2F1, DTX4, OR1J4, ZNF160, OR52K1, SPINK5, PDE6D, MAGEB1, SH3BGRL2, HLTF, MSS51,
NCF1, TGFB2, DUS4L-BCAP29, OR2F2, CYB5B, OAZ3, FBXO28, CDK19, ZNF175, RPF2, BTLA, NBPF26, MAP3K4-AS1, MNT, TRO, PLA1A, OOSP2, NPIPB11, CRISPLD2, OR1S2, DEFB118, NME4, PPIP5K1, TCF12, TOR1AIP1,
SNED1, DEFB116, KLRB1, ABCB1, FKBP15, FOXB1, TNFSF8, SOAT2, LIN28B, MEOX2, LHFPL1, OR2H1, OR11A1, CAV2, FABP4, FIGNL1, ALDH1B1, OPN1MW3, SH3GL3, INSYN2B, CCDC141, PTPN22, EYA2, HIVEP1, BOD1L2,
DOP1A, TJAP1, CYP4V2, TNIP1, TRIM22, ARSG, BAAT, SERPINB7, AARS2, VWA5B2, POLR3E, LCE2B, MMP13, CDADC1, COL6A5, OR7A10, FLG2, SPTLC3, IFNA7, MPEG1, PDXDC1, RNF13, KLF6, TBC1D3I, PM20D1,
DKK1, YY1, CNST, RAB10, TP53, ACTR10, GLS2, PDXP, RORA, BNIP1, PRAMEF13, FSD2, KRTAP20-3, NCKAP5, SETD4, NCK2, CXCL3, FAM111A, NOS1AP, SLC7A8, THBS1, HYCC2, SCYGR3, TAF4B, CLDN17,
SLC9A4, NBPF6, ZNF839, FMC1-LUC7L2, B9D1, ST20-MTHFS, YWHAQ, SOCS6, PSMB6, DAPK2, KLHL4, FBXO25, SRGN, MARVELD2, PCYT1B, DDC, VPS41, ARCN1, AHR, SLC2A5, TMEM169, ZNF382, DNAJB14, ZNF93, OR6Y1,
TRIM64C, SLC44A5, TCEANC2, DMAP1, GJC3, PCDHGA12, BRIP1, OR1F1, TUBB6, NCBP2L, ARHGAP19, IL11RA, PPP1R2B, PARL, LIPM, MACROH2A2, OR2T8, MNS1, IKZF3, GJB1, HIF1A, DKK2, AP5M1, GPHN, SCUBE2,
NEBL, RSPH4A, OR51E1, BCL2L2, ANXA3, NRP2, PTMS, NRAS, DSPP, SLC25A5, ING3, DNAJC13, PALS2, ARMH2, ZFP14, IFI44, FBXO40, FANCM, FKBP3, GOSR1, IFNE, ATP1B2, ACTRT1, FOLH1, RPAP3,
SREK1, COL4A2, CENPVL1, TTF2, KIRREL3, OR10J4, OR4D11, MYBPC1, ECM2, SMCO3, SLC4A9, POFUT3, NTM, HSPA14, MSANTD7, LPAR4, ADAM15, MGAM, VANGL1, NDUFS4, ZFHX4, DCDC2B, MGMT, SEPSECS, OR14A2,
FAM170B, CORO7-PAM16, KLHL6, ANKDD1B, PLS3, COMMD4, OR52N1, SF3B3, COG4, NR1H3, RBM10, SZT2, MED8, TYRO3, NXF2B, TMEM244, LSM6, MECR, PI3, PSMD10, ATG4A, HBD, BCL11A, OR2T33, DHX29,
MTREX, OR10X1, CDPF1, RUNDC3A, CCDC91, GAPT, SAGE1, CLEC2D, NGLY1, SNTB2, MYH11, MICU3, CLEC3A, DEFB130A, LRRN3, CFAP36, MGAT5, NEK5, WDR26, MSGN1, APOBEC2, UGT2A1, RSKR, FUT4, PIWIL4,
KLF17, OTOGL, CEPT1, MEIS1, SULT1C3, NOTCH2, DDX10, TVP23B, ZNF449, MTMR11, MCM10, RORB, INPP1, OR5P3, CCDC198, POTEE, ST8SIA3, CREB3L4, CKAP4, CEP152, FYCO1, FAM177B, CLCA4, SPCS1, CDH15,
ECD, ARHGEF2, ST6GALNAC3, SLC4A5, ARG2, CRLS1, CCN5, OSBPL10, CASZ1, VPS52, RPS18, RNASE11, MDFIC, ZBTB35, EFCAB5, NIT2, LUC7L, CAPZA2, IL18, AMER2, H3-7, H3C13, TUBB2B, CHST4, ORM2,
ADGRL3, CATSPERT, RGL4, SCAP, DEFA5, MTRF1L, BLNK, MREG, MGAT4C, GNAL, OR2M7, PDP2, OR2M2, SUN3, IFNA2, CDH10, PCDHAC1, BPIFC, TYW5, MAIP1, TLK1, OR6B1, EIF5, ANKRD20A1, MOG,
SLC31A1, CRACD, PSMA6, PCDHGC3, PTX3, EHHADH, MANBA, LRGUK, POU2F1, TPH1, CAPNS1, REXO2, FAM234B, OR56B1, SMPDL3A, GYPC, MRAP, RFC3, ST8SIA4, GSG1, UGT2B28, OR1N2, GNB5, ZNF212, IQCF2,
ABCE1, PRSS58, MAPK1IP1L, TCTN3, ZSWIM8, OR6C68, GIMAP4, HLA-DOB, P2RY12, CLDN18, APLP1, OR6K3, APBA2, GPX6, PLEKHA3, WDR41, GRB2, TRPV5, NPL, PITRM1, PCM1, GRXCR1, OR4D1, COPS8, F3,
NFIB, MYSM1, FOXD4L4, FOXD4L1, FOXD4L3, NAALADL2, ABCC1, IL20RB, MPP7, OTOA, BANF2, GYPB, FLAD1, FER, TP53I3, SGCZ, ZNF664, RAB5B, BAG3, ZNF573, NCOA3, AKR1C4, PCDHGA4, TEX10, MAGEB18,
RPL15, GCFC2, PCNX4, OR12D3, SCIN, TAF11L11, SMIM26, DEFB104B, CCNB1, SNN, LCE1F, CCNB1IP1, GPR34, FAR1, DEFB105B, CCT2, EIPR1, HUWE1, ADCY10, NEIL2, CHMP4B, HERC3, SNX10, CDX1, TPST2,
OR8K1, INPPL1, NDUFA5, CFAP47, DCLRE1B, OPN3, IGFL4, LAIR2, SPMIP2, TAF8, CCND3, ACTL8, KCNJ10, FAM47E-STBD1, FKBP14, PARS2, PRELID3B, ACSS3, MT1HL1, MCM8, TRIM38, RRM2, TMEM156, DECR1, GOLGA7B,
COL8A1, GKN1, CD36, PDCD6IP, OR2J3, CABP7, OR10K1, NOPCHAP1, AMY2A, MKRN3, INSC, UGT1A7, INTS5, CEP83, EEF2KMT, TMED9, OR13D1, ANP32B, TRNAU1AP, UFL1, PRSS16, ARL17B, PCDHGA7, DUSP13B, LSM12,
BMP6, STK17A, USP6NL, TXNDC8, CWC25, HPS6, PCK1, STAT2, AOX1, EPAS1, FAM32A, ZNF135, OR2T27, E2F5, RNF17, AKNA, AGO3, PGC, NAA20, AGAP4, PTF1A, CORO2B, CRABP1, DGKH, VWA5A,
CCDC73, MMP8, NKTR, TEK, IL17RB, MUSK, KRTAP2-3, HTR3C, OR6C3, ACOD1, DIAPH2, IFNG, MYH10, DMRTA1, RB1CC1, FSHB, KCNIP1, BTNL8, FRMD4B, DUSP5, ZCCHC18, TAS2R46, TUFT1, ITGA2, FMO3,
YAP1, PLXNA4, SELL, PLAUR, ZNF197, DMRT2, UBE2V2, FASN, BPY2B, BPY2, CCAR1, GAP43, BAZ2B, RNF133, RNASE4, KIF5A, GJA1, COMMD5, TMEM248, SLCO1B3, VPS13A, ENPP2, SERPINC1, SIKE1, APOBEC4,
CD70, OCIAD1, POLK, MMP17, TSEN15, TTC29, ABCC2, OR2D3, HPCAL1, MOCS2, SMIM31, RAB3A, SPATA31A1, SPATA31A5, HLA-DQA1, IL12B, CYLC2, SELE, RMP64, BICC1, PPIL2, NR3C1, UBE2E3, HTRA4, OR10D3,
LEO1, GRAMD1B, OR4A47, H2BC9, NPIPB9, RGS4, CDH17, SASH1, DEPDC4, SCYL2, SUZ12, MGME1, UGT8, SLC1A3, FLG, LUM, UNC13C, SEC24C, F11R, TENT2, ERCC6L2, GALP, CYP2B6, SPRED1, MS4A4A,
SLC5A4, ZNF546, FCF1, AREL1, LARS2, UBA5, HSPA2, RTL3, CD2, OVCH2, DEFB110, INSIG1, SLC9A9, KRTAP13-3, ABCC10, FAM120A, PPM1G, CRYBA1, OR2A1, VN1R1, OR5M3, MPG, EXOSC10, TAS2R4, TNFRSF11B
